Organism: Mus musculus
Source: CellMarker 2.0
Tissue: Embryo
Condition: normal

Marker genes (14):
- Adpgk (ADP-dependent glucokinase): single-cell sequencing (PMID 23892778)
- Arg2 (arginase type II): single-cell sequencing (PMID 23892778)
- Arih1 (ariadne RBR E3 ubiquitin protein ligase 1): single-cell sequencing (PMID 23892778)
- Cdca7l (cell division cycle associated 7 like): single-cell sequencing (PMID 23892778)
- Clock (clock circadian regulator): single-cell sequencing (PMID 23892778)
- Cnot6l (CCR4-NOT transcription complex, subunit 6-like): single-cell sequencing (PMID 23892778)
- Eif4enif1 (eukaryotic translation initiation factor 4E nuclear import factor 1): single-cell sequencing (PMID 23892778)
- Git2 (GIT ArfGAP 2): single-cell sequencing (PMID 23892778)
- Gng12 (guanine nucleotide binding protein (G protein), gamma 12): single-cell sequencing (PMID 23892778)
- Rnf38 (ring finger protein 38): single-cell sequencing (PMID 23892778)
- Sin3a (SIN3 transcription regulator family member A): single-cell sequencing (PMID 23892778)
- Tent5c (terminal nucleotidyltransferase 5C): reported as Fam46c; single-cell sequencing (PMID 23892778)
- Tomm34 (translocase of outer mitochondrial membrane 34): single-cell sequencing (PMID 23892778)
- Zbtb39 (zinc finger and BTB domain containing 39): single-cell sequencing (PMID 23892778)

Cell type: 4-cell stage cell (Blastomere), Embryo
Cell Ontology: CL:0000353
Papers: Genetic programs in human and mouse early embryos revealed by single-cell RNA sequencing. Nature 2013 (PMID 23892778)
